formaldehyde biosynthetic process (GO:0046293)
Homo sapiens, miEAA, GO Annotations indirect mature

microRNAs (8):
hsa-miR-155-5p hsa-miR-30a-5p hsa-miR-30b-5p hsa-miR-30c-5p hsa-miR-30d-5p hsa-miR-30e-5p hsa-miR-627-5p hsa-miR-92b-3p
